microRNA set: MFNG
Species: Homo sapiens
Database: miEAA, miRTarBase mature

microRNAs (1):
hsa-miR-335-5p
